# autophagosome assembly

Organism: Xenopus tropicalis
Source: Gene Ontology annotations
Aspect: biological process
Evidence codes: IBA biological aspect of ancestor; IEA electronic annotation; ISS sequence or structural similarity

The formation of a double membrane-bounded structure, the autophagosome, that occurs when a specialized membrane sac, called the isolation membrane, starts to enclose a portion of the cytoplasm.

Genes annotated directly (5):
- atg13 (autophagy related 13): acts upstream of or within, IEA
- atg16l2 (autophagy related 16 like 2): acts upstream of or within, IEA
- atg2a (autophagy related 2A): acts upstream of or within, ISS | involved in, IBA
- atg3 (autophagy related 3): acts upstream of or within, ISS | involved in, IBA
- wdr45b (WD repeat domain 45B): acts upstream of or within, ISS

Genes annotated directly: acts upstream of or within, IEA | involved in, IBA (5):
- atg12 (autophagy related 12)
- atg16l1 (autophagy related 16 like 1)
- atg5 (autophagy related 5)
- pik3c3 (phosphatidylinositol 3-kinase catalytic subunit type 3)
- rb1cc1 (RB1 inducible coiled-coil 1)

Genes annotated directly: involved in, IBA (35):
- emc6 (ER membrane protein complex subunit 6)
- elapor1 (endosome-lysosome associated apoptosis and autophagy regulator 1)
- map1lc3a (microtubule associated protein 1 light chain 3 alpha)
- gabarapl2 (GABA(A) receptor-associated protein like 2)
- rab33b (RAB33B, member RAS oncogene family)
- rab33a (RAB33A, member RAS oncogene family)
- tp53inp2 (tumor protein p53 inducible nuclear protein 2)
- tp53inp1 (tumor protein p53 inducible nuclear protein 1)
- atg14 (autophagy related 14)
- stk35 (serine/threonine kinase 35)
- gabarap (GABA(A) receptor-associated protein)
- ulk3 (unc-51 like kinase 3)
- ulk2 (unc-51 like autophagy activating kinase 2)
- LOC100496229 (microtubule-associated proteins 1A/1B light chain 3C)
- atg10 (autophagy related 10)
- tmem41b (transmembrane protein 41B)
- stx12 (syntaxin 12)
- ambra1 (autophagy/beclin-1 regulator 1)
- atg2b (autophagy related 2B)
- ubxn2b (UBX domain protein 2B)
- atp2a2 (ATPase, Ca++ transporting, cardiac muscle, slow twitch 2)
- atg101 (autophagy related 101)
- gabarapl1 (GABA(A) receptor-associated protein like 1)
- ubxn2a (UBX domain protein 2A)
- atg4a (autophagy related 4A cysteine peptidase)
- map1lc3c (microtubule associated protein 1 light chain 3 gamma)
- atg4c (autophagy related 4C, cysteine peptidase)
- atg4d (autophagy related 4D, cysteine peptidase)
- nsfl1c (NSFL1 (p97) cofactor (p47))
- map1lc3b (microtubule associated protein 1 light chain 3 beta)
- atg7 (autophagy related 7)
- ulk1 (unc-51 like autophagy activating kinase 1)
- atg4b (autophagy related 4B, cysteine peptidase)
- sting1 (stimulator of interferon response cGAMP interactor 1)
- becn1 (beclin 1, autophagy related)

Further genes annotated to more specific terms (6):
atg9a, atg9b, lrba, wdr45, wipi1, wipi2

Identifier: GO:0000045
Synonyms: autophagic vacuole assembly; autophagosome biosynthesis; autophagosome formation
Parent terms: is a organelle assembly; is a autophagosome organization
Child terms with annotated genes: protein localization to phagophore assembly site (9)
